Organism: Homo sapiens
Source: LncTarD

Positively regulated targets (1):
- MALAT1 (metastasis associated lung adenocarcinoma transcript 1): Cervical cancer, transcriptional regulation, cell proliferation(+);cell migration(+);cell invasion(+);cell growth(+); PMID 34659524

Regulator (lncRNA or gene): E7ªñN
